Curated Gene Ontology annotations of one organism
Evidence codes: EXP inferred from experiment; ISS sequence or structural similarity

extracellular region (cellular component, GO:0005576)
- comX (ComX pheromone): located in, ISS

plasma membrane (cellular component, GO:0005886)
- comQ (Tryptophan prenyltransferase ComQ): located in, EXP PMID:22197102

Organism: Bacillus spizizenii
